# regulation of axonogenesis (GO:0050770)

Organism: Caenorhabditis elegans
Source: WormEnrichr library Coexpression Predicted GO Biological Process 2018
Set type: genes predicted for the term from their co-expression with genes already linked to it

Genes (200):
zfp-1, ccb-1, unc-86, gpb-1, toca-1, cha-1, efn-4, Y67D8C.9, ptp-3, olrn-1, rhgf-2, stn-1, nsy-1, syg-1, ceh-44, apa-2, atg-2, ldb-1, cgef-1, cpna-5, tag-180, cls-3, lgc-39, tbc-18, unc-79,
egl-46, jac-1, exc-7, ced-11, ceh-6, fmi-1, lin-14, let-526, ajm-1, snx-27, dyn-1, dpy-27, hmr-1, rpm-1, egl-27, frm-3, syd-2, gei-4, cwn-1, che-3, zoo-1, unc-9, acy-2, unc-5, ptrn-1,
unc-41, mab-20, cmk-1, daf-1, kal-1, dop-5, F47G4.4, magi-1, ftt-2, madd-4, cdh-4, rimb-1, R09E10.5, nab-1, dep-1, unc-18, ten-1, spat-3, jmjd-3.1, rbf-1, jnk-1, glc-3, B0198.3, unc-6, egl-30,
cnt-2, set-16, zag-1, ptl-1, grdn-1, shn-1, ebax-1, qui-1, klc-2, lin-59, syg-2, mec-8, cfi-1, alg-1, cam-1, unc-44, sax-3, che-2, gap-2, egl-2, col-99, dys-1, ddr-1, eya-1, unc-10,
unc-36, ceh-20, bug-1, src-1, daf-3, ceh-24, ttx-1, sma-1, plx-2, gpa-7, afd-1, dyf-19, dpy-17, aex-3, sma-9, unc-51, zfh-2, clec-78, pkn-1, dyf-1, madd-2, chd-3, sor-1, F14B4.1, unc-73,
elks-1, tbc-16, crb-1, unc-7, sad-1, sup-37, dgk-1, coh-1, cdh-3, acy-1, rgs-1, vab-3, ubc-17, lrk-1, aat-3, dgn-1, ccep-290, che-12, gbb-1, F10E7.9, vab-1, unc-53, dpy-23, dlg-1, syd-1,
sol-1, unc-80, mig-10, unc-14, hst-3.2, cbp-1, unc-30, unc-103, pac-1, ast-1, unc-119, tln-1, unc-3, pag-3, unc-2, epg-7, dyf-2, mig-15, atgp-1, sup-26, hbl-1, lad-2, dyb-1, abl-1, lim-4,
rrc-1, dpy-22, glr-1, cdka-1, hlb-1, tol-1, mapk-15, daf-19, pha-4, lrch-1, myrf-2, lin-17, spc-1, ceh-17, cfz-2, slo-1, lgl-1, C56G2.4, sdn-1, col-121, unc-33, sam-10, unc-70, osm-5, kpc-1
